hsa-miR-1179
Homo sapiens, Harmonizome dataset TargetScan Predicted Conserved microRNA Targets

microRNA 1179. microRNAs (miRNAs) are short (20-24 nt) non-coding RNAs that are involved in post-transcriptional regulation of gene expression in multicellular organisms by affecting both the stability and translation of mRNAs. miRNAs are transcribed by RNA polymerase II as part of capped and polyadenylated primary transcripts (pri-miRNAs) that can be either protein-coding or non-coding. The primary transcript is cleaved by the Drosha ribonuclease III enzyme to produce an approximately 70-nt stem-loop precursor miRNA (pre-miRNA), which is further cleaved by the cytoplasmic Dicer ribonuclease to generate the mature miRNA and antisense miRNA star (miRNA*) products. The mature miRNA is incorporated into a RNA-induced silencing complex (RISC), which recognizes target mRNAs through imperfect base pairing with the miRNA and most commonly results in translational inhibition or destabilization of the target mRNA. The RefSeq represents the predicted microRNA stem-loop. [provided by RefSeq, Sep 2009] (NCBI Entrez Gene Database, 100302235)

Link: http://www.targetscan.org/cgi-bin/targetscan/vert_70/targetscan.cgi?mirg=hsa-miR-1179
Set type: microRNA
Association: target gene-microRNA associations predicted using conserved miRNA seed sequences
Measurement: association by computational motif search

Genes (326):
RRAGB, MPC1, MMAB, MOAP1, TGFBR2, GK, ZNF22, MAGI1, CCNYL1, RABGEF1, LRCH2, SDAD1, PPP2R2A, AMER1, AKAP9, LUZP6, ATXN2, NKAIN2, TEK, MTX3, PRKCB, TOMM40L, MTPN, AP3B1, SLMAP,
ZNF608, GRIA3, CDC42SE2, TMEM178B, APPBP2, PCDH19, KCNS2, SMYD2, PLCG1, LYSMD3, ZKSCAN8, RHPN2, CAMTA1, VAMP7, PHOX2B, B4GALT6, RHOT1, PTPRM, ANKIB1, PJA2, ITGA6, PEX13, UBE2Q1, SLC10A7, FNDC1,
CATSPER2, ABHD17B, PDCL, SCN9A, FOXN2, ANKRD44, FGF11, QNG1, FBXL7, SPOCK1, RUNDC3B, TWF2, VAPB, SYNDIG1, XYLT1, NCBP1, TLE4, KPNA4, HAPSTR1, WNK3, SYVN1, SOWAHA, PPP2R3C, ID2, ELL,
LUC7L3, RBPMS, LSAMP, SMURF2, DOCK3, RYBP, METAP2, SRSF1, CCNDBP1, CS, CALD1, ANO3, CDC50A, SLC12A5, ASCL1, SNAP25, VPS54, RBMS1, HMGB1, ILRUN, MYT1L, DTWD2, GPRIN3, MOSMO, TUBD1,
CLASP2, SCARB2, AMD1, CIDEB, HMGB3, PBX1, PMEPA1, DTL, DCUN1D4, NXPE3, GPM6A, AP2B1, KDM6A, CD36, CACNA2D1, NFKB1, TBKBP1, NSF, AGL, PTGS1, CXCR6, ZBTB18, CDC27, ARRDC3, RBM41,
CAB39, THRB, KCNA1, SUFU, TENM3, SLC24A4, SHB, RAB22A, RUNX1, GSDME, MORF4L2, GORAB, SENP8, BCLAF3, FBXO21, NCOA7, ZMYM2, KIAA1549, MORF4L1, SLC2A3, PICALM, PLD5, OCLN, THSD7A, JADE1,
STYX, NMNAT2, SPG7, G6PC2, GNPTG, CHD6, STK24, ZNF652, GPR137B, TPM4, FNDC3B, MID2, CCDC85A, UGGT1, CCDC47, MBD2, SYT11, SGCD, CDH2, TCF4, ABL2, MEF2C, NFIA, FAM76B, GPBP1L1,
FGD1, PDYN, CDK6, TEAD1, UBE3C, ANK1, SINHCAF, MTCL3, RPL27A, EPHA3, RNF34, ITSN1, RNF44, DLL1, ALDH1A3, DPYSL2, FAM120A, TRABD2B, C21orf91, ARK2C, GGA2, IPO9, VAMP8, DKK2, SCN1A,
PPP4R4, KHDRBS1, SCD, VCAN, FERRY3, EGR3, FEZF1, NFE2L1, STK4, EIF2S1, ESYT2, GDF6, GGCX, NLGN1, RASSF5, EYA3, BTBD7, NBL1, MICOS10-NBL1, GPR155, NUFIP2, RPGRIP1L, PRR14L, PPP2R5E, TLCD5,
GNA12, MCTS1, NRCAM, STAR, KPNA1, ARHGAP24, COG5, PTPRO, TMEM245, MTMR7, EIF3J, ARHGAP39, GPHN, DLG3, NRXN1, SECISBP2L, ARHGAP5, TCIM, LRRTM2, VGLL3, PPP1CB, LHFPL2, TRA2B, SEC23IP, FRYL,
ATP8A1, STRN, CDH6, KCMF1, SPATS2L, FSTL4, CLTC, HDAC4, PGM2L1, ITCH, TARDBP, ZFHX4, OSBPL5, DGAT2, CALM1, NR2C2, RAB8B, GLG1, TMEM33, USP46, TMEM181, RIMKLA, MIB1, BCL11A, RORA,
EPB41L3, DGKB, RABEP1, SLC7A6, ATXN7L1, NLGN2, ETV1, NPTX2, RAB14, SIK2, NSUN4, NUAK1, PCGF3, MAP3K2, ENTPD1, CELF2, TSPAN14, DCAF10, PRTG, MAF, LINC02898, ENAH, ZNF148, GABRA4, RLIM,
MYLK3, HIPK2, FOXP2, C3orf70, IPCEF1, RASSF8, EREG, LIN54, NGFR, CREB1, MID1, TET3, CALU, RUNX1T1, CDK19, TSHZ2, SLC8A2, CXADR, DTX3L, CPD, EPHA4, MED1, CPEB4, MAPK1, CREBRF,
ZNF592
